# Desoxycortone

Organism: Homo sapiens
Source: DSigDB
Evidence: PubChem bioassay activity

Targets (5):
- AR (androgen receptor): Potency 0.0871 uM; Ratio Potency (uM) 0.0875673 uM; Ratio Potency (uM) 0.0904822 uM; Potency 0.1021 uM
- DRD3 (dopamine receptor D3)
- ESR1 (estrogen receptor 1): Potency 7.6959 uM
- NR3C1 (nuclear receptor subfamily 3 group C member 1): Potency 0.811 uM; Potency 0.977 uM
- TDP1 (tyrosyl-DNA phosphodiesterase 1): Potency 5.7007 uM; Potency 10.3225 uM
